Gene-disease associations from all sources, text mining included, DisGeNET
Organism: Homo sapiens

Cortical malformations: ASTN1, KIAA0586
Cortical pulverulent cataract: LIM2, MAF
Cortical sclerosis: CLCN7, PLEKHM1, TCIRG1, SOST
Cortical subperiosteal resorption of humeral metaphyses: GNAS, STX16
Cortical thickening of long bone diaphyses: COL1A1, TBCE, TGFB1, FAM111A
Cortical tubers: IFNG, TSC1, TSC2
Cortical, lamellar, or zonular nonsenile cataract: BFSP1, MIP
Cortically dense long tubular bones: SOST
Corticospinal tract atrophy: ATP6
Corticospinal tract hypoplasia: FLII, L1CAM, DEAF1, RAI1, IQSEC2
Corticosteroid induced cataract: NGF
Corticosteroid-Binding Globulin Deficiency: SERPINA6, ALB, MC2R
Corticosteroid-Binding Globulin, Elevated: SERPINA6
Corticosterone Methyl Oxidase Type I Deficiency: CYP11B2, GML, CYP2B6, CYP11B1
Corticosterone Methyl Oxidase Type II Deficiency: CYP11B2, GML, CYP2B6, CYP11B1
Corticostriatal-Spinal Degeneration: SIL1
Cortisol deficiency: POMC, MC2R
Cortisone reductase deficiency: HSD11B1, H6PD, POMC, RNU1-1, CYP2B6
Costal cartilage calcification: SLC26A2, MGP
Cotinine measurement: HYKK
Cotton wool plaques: PSEN1, SNCA, PTGS2, ITM2B
Cough variant asthma: MYDGF, IL25, NLRP3, PLF
Cough with fever: CRP
Coumarin Sensitivity: VKORC1, CYP2C9
Coup de sabre scleroderma: IL6
Coxa Magna: TRPS1, TBX4
Coxitis: HLA-DPB1, TNF
Cramp in foot: TRPA1
Cramping sensation quality: STIM1, ORAI1
Cramps of lower extremities: GPT, RLS1
Cranial Arteritis: MBL2, SMUG1
Cranial Neuropathies, Multiple: PMP22
Cranial fasciitis: CTNNB1, USP6
Cranial nerve motor loss: SLC52A3
Craniofacial Fibrous Dysplasia: CALCA, GH1, ADAMTS2
Craniofacial Pain: PENK, TAC1
Craniofacial deafness hand syndrome: PAX3
Craniofacial deformity: SIX1, SIX2, HFM
Craniofacial dystonia: MECR, VAC14, SLC19A3
Craniofacial osteosclerosis: TGFB1, SOST, AMER1
